growth factor binding
Homo sapiens, Harmonizome dataset GO Molecular Function Annotations 2015

Interacting selectively and non-covalently with any growth factor, proteins or polypeptides that stimulate a cell or organism to grow or proliferate. (Gene Ontology, GO_0019838)

Link: http://amigo.geneontology.org/amigo/term/GO:0019838
Set type: molecular function

Genes (118):
- A2M (alpha-2-macroglobulin)
- ACVR1 (activin A receptor type 1)
- ACVR1B (activin A receptor type 1B)
- ACVR1C (activin A receptor type 1C)
- ACVR2A (activin A receptor type 2A)
- ACVR2B (activin A receptor type 2B)
- ACVRL1 (activin A receptor like type 1)
- API5 (apoptosis inhibitor 5)
- BMPR2 (bone morphogenetic protein receptor type 2)
- CCN1 (cellular communication network factor 1)
- CCN2 (cellular communication network factor 2)
- CCN3 (cellular communication network factor 3)
- CCN4 (cellular communication network factor 4)
- CCN5 (cellular communication network factor 5)
- CCN6 (cellular communication network factor 6)
- CD109 (CD109 molecule)
- CD36 (CD36 molecule (CD36 blood group))
- CEP57 (centrosomal protein 57)
- COL1A1 (collagen type I alpha 1 chain)
- COL1A2 (collagen type I alpha 2 chain)
- COL2A1 (collagen type II alpha 1 chain)
- COL3A1 (collagen type III alpha 1 chain)
- COL4A1 (collagen type IV alpha 1 chain)
- COL5A1 (collagen type V alpha 1 chain)
- COL6A1 (collagen type VI alpha 1 chain)
- CRIM1 (cysteine rich transmembrane BMP regulator 1)
- CXCL13 (C-X-C motif chemokine ligand 13)
- EGFR (epidermal growth factor receptor)
- ENG (endoglin)
- ERBB2 (erb-b2 receptor tyrosine kinase 2)
- ERBB3 (erb-b2 receptor tyrosine kinase 3)
- ESM1 (endothelial cell specific molecule 1)
- FGFBP1 (fibroblast growth factor binding protein 1)
- FGFBP2 (fibroblast growth factor binding protein 2)
- FGFBP3 (fibroblast growth factor binding protein 3)
- FGFR1 (fibroblast growth factor receptor 1)
- FGFR2 (fibroblast growth factor receptor 2)
- FGFR3 (fibroblast growth factor receptor 3)
- FGFR4 (fibroblast growth factor receptor 4)
- FGFRL1 (fibroblast growth factor receptor like 1)
- FIBP (FGF1 intracellular binding protein)
- FLT1 (fms related receptor tyrosine kinase 1)
- FLT4 (fms related receptor tyrosine kinase 4)
- FURIN (furin, paired basic amino acid cleaving enzyme)
- GHRHR (growth hormone releasing hormone receptor)
- GPC1 (glypican 1)
- HAP1 (huntingtin associated protein 1)
- HAX1 (HCLS1 associated protein X-1)
- HTRA1 (HtrA serine peptidase 1)
- HTRA3 (HtrA serine peptidase 3)
- HTRA4 (HtrA serine peptidase 4)
- HYAL2 (hyaluronidase 2)
- IGF1R (insulin like growth factor 1 receptor)
- IGF2R (insulin like growth factor 2 receptor)
- IGFALS (insulin like growth factor binding protein acid labile subunit)
- IGFBP1 (insulin like growth factor binding protein 1)
- IGFBP2 (insulin like growth factor binding protein 2)
- IGFBP3 (insulin like growth factor binding protein 3)
- IGFBP4 (insulin like growth factor binding protein 4)
- IGFBP5 (insulin like growth factor binding protein 5)
- IGFBP6 (insulin like growth factor binding protein 6)
- IGFBP7 (insulin like growth factor binding protein 7)
- IGFBPL1 (insulin like growth factor binding protein like 1)
- IL10RA (interleukin 10 receptor subunit alpha)
- IL1RAPL1 (interleukin 1 receptor accessory protein like 1)
- IL1RN (interleukin 1 receptor antagonist)
- IL2RA (interleukin 2 receptor subunit alpha)
- IL2RB (interleukin 2 receptor subunit beta)
- IL2RG (interleukin 2 receptor subunit gamma)
- IL36RN (interleukin 36 receptor antagonist)
- IL6R (interleukin 6 receptor)
- IL6ST (interleukin 6 cytokine family signal transducer)
- IL9R (interleukin 9 receptor)
- INSR (insulin receptor)
- ITGAV (integrin subunit alpha V)
- KAZALD1 (Kazal type serine peptidase inhibitor domain 1)
- KDR (kinase insert domain receptor)
- KL (klotho)
- KLB (klotho beta)
- LIFR (LIF receptor subunit alpha)
- LTBP1 (latent transforming growth factor beta binding protein 1)
- LTBP2 (latent transforming growth factor beta binding protein 2)
- LTBP3 (latent transforming growth factor beta binding protein 3)
- LTBP4 (latent transforming growth factor beta binding protein 4)
- NGFR (nerve growth factor receptor)
- NKD2 (NKD inhibitor of Wnt signaling pathway 2)
- NRDC (nardilysin convertase)
- NRP1 (neuropilin 1)
- NRP2 (neuropilin 2)
- NTF3 (neurotrophin 3)
- NTRK1 (neurotrophic receptor tyrosine kinase 1)
- NTRK2 (neurotrophic receptor tyrosine kinase 2)
- NTRK3 (neurotrophic receptor tyrosine kinase 3)
- OSMR (oncostatin M receptor)
- PCSK6 (proprotein convertase subtilisin/kexin type 6)
- PDGFA (platelet derived growth factor subunit A)
- PDGFB (platelet derived growth factor subunit B)
- PDGFRA (platelet derived growth factor receptor alpha)
- PDGFRB (platelet derived growth factor receptor beta)
- PXDN (peroxidasin)
- RHBDF1 (rhomboid 5 homolog 1)
- RHBDF2 (rhomboid 5 homolog 2)
- RPS19 (ribosomal protein S19)
- RPS2 (ribosomal protein S2)
- S100A13 (S100 calcium binding protein A13)
- SCN5A (sodium voltage-gated channel alpha subunit 5)
- SDCBP (syndecan binding protein)
- SEC61B (SEC61 translocon subunit beta)
- SORT1 (sortilin 1)
- SRPX2 (sushi repeat containing protein X-linked 2)
- TEK (TEK receptor tyrosine kinase)
- TGFB3 (transforming growth factor beta 3)
- TGFBR1 (transforming growth factor beta receptor 1)
- TGFBR2 (transforming growth factor beta receptor 2)
- TGFBR3 (transforming growth factor beta receptor 3)
- THBS1 (thrombospondin 1)
- TRIM16 (tripartite motif containing 16)
- VASN (vasorin)
